Therapeutic Target Database, literature-reported target

Drugs by highest clinical status
Investigative: GNF-PF-78 (inhibitor); GNF-PF-826 (inhibitor)

Function: Plays a central role in creating a multisubunit coactivator complex, which probably acts via remodeling of chromatin. Involved in the coactivation of different nuclear receptors, such as for steroids (GR and ER), retinoids (RARs and RXRs), thyroid hormone (TRs), vitamin D3 (VDR) and prostanoids (PPARs). Displays histone acetyltransferase activity. Also involved in the coactivation of the NF-kappa-B pathway via its interaction with the NFKB1 subunit. Nuclear receptor coactivator that directly binds nuclear receptors and stimulates the transcriptional activities in a hormone-dependent fashion.
EC number: EC 2.3.1.48
Class: Acyltransferase
Synonyms: bHLHe42; Thyroid hormone receptor activator molecule 1; TRAM1; TRAM-1; Steroid receptor coactivator protein 3; SRC-3; Receptor-associated coactivator 3; RAC3; RAC-3; PCIP; NCoA-3; Class E basic helix-loop-helix protein 42; CBP-interacting protein; Amplified in breast cancer-1 protein; Amplified in breast cancer 1 protein; AIB1 (SRC-3); AIB1; AIB-1; ACTR
Gene: NCOA3
Target: Nuclear receptor coactivator 3 (NCOA3)
